# MP_TESTICULAR_ATROPHY

Organism: Mus musculus
Source: MSigDB 2026.2.Mm, Mammalian Phenotype Ontology

acquired diminution of the size of the testis associated with wasting as from death and reabsorption of cells, diminished cellular proliferation, decreased cellular volume, pressure, ischemia, malnutrition, reduced function or malfunction, or hormonal changes

Members (64):
- Brip1 (BRCA1 interacting protein C-terminal helicase 1)
- Thumpd1 (THUMP domain containing 1)
- Ubb (ubiquitin B)
- Tdrd12 (tudor domain containing 12)
- Polg (polymerase (DNA directed), gamma)
- Agtpbp1 (ATP/GTP binding protein 1)
- Pot1a (protection of telomeres 1A)
- Mcph1 (microcephaly, primary autosomal recessive 1)
- Tdrkh (tudor and KH domain containing protein)
- Cdkn2d (cyclin dependent kinase inhibitor 2D)
- Terc (telomerase RNA component)
- Ptdss2 (phosphatidylserine synthase 2)
- Spocd1 (SPOC domain containing 1)
- Dcun1d1 (defective in cullin neddylation 1 domain containing 1)
- Ptp4a2 (protein tyrosine phosphatase 4a2)
- Wwox (WW domain-containing oxidoreductase)
- Esr1 (estrogen receptor 1 (alpha))
- Rbm5 (RNA binding motif protein 5)
- Rfwd3 (ring finger and WD repeat domain 3)
- Lancl1 (LanC (bacterial lantibiotic synthetase component C)-like 1)
- Lgals3 (lectin, galactose binding, soluble 3)
- Prokr2 (prokineticin receptor 2)
- Zc3hc1 (zinc finger, C3HC type 1)
- Hip1 (huntingtin interacting protein 1)
- Rad50 (RAD50 double strand break repair protein)
- Tinf2 (Terf1 (TRF1)-interacting nuclear factor 2)
- Pax8 (paired box 8)
- Spdya (speedy/RINGO cell cycle regulator family, member A)
- Gm38999 (predicted gene, 38999)
- Celsr1 (cadherin, EGF LAG seven-pass G-type receptor 1)
- Piwil2 (piwi-like RNA-mediated gene silencing 2)
- Fancc (Fanconi anemia, complementation group C)
- Rapgef6 (Rap guanine nucleotide exchange factor (GEF) 6)
- Pcyt1b (phosphate cytidylyltransferase 1, choline, beta isoform)
- Cdkn2a (cyclin dependent kinase inhibitor 2A)
- Rnf138 (ring finger protein 138)
- Pex7 (peroxisomal biogenesis factor 7)
- Gtf2i (general transcription factor II I)
- Rnf168 (ring finger protein 168)
- Ythdc2 (YTH domain containing 2)
- Kif18a (kinesin family member 18A)
- Zfp42 (zinc finger protein 42)
- Sohlh2 (spermatogenesis and oogenesis specific basic helix-loop-helix 2)
- H3f4 (H3.4 histone, cluster member)
- Kl (klotho)
- Cks2 (CDC28 protein kinase regulatory subunit 2)
- Lrat (lecithin-retinol acyltransferase (phosphatidylcholine-retinol-O-acyltransferase))
- Cyct (cytochrome c, testis)
- Hprt1 (hypoxanthine phosphoribosyltransferase 1)
- Cdk2 (cyclin dependent kinase 2)
- Prdx4 (peroxiredoxin 4)
- Mcm8 (minichromosome maintenance 8 homologous recombination repair factor)
- Zbtb16 (zinc finger and BTB domain containing 16)
- Wdr48 (WD repeat domain 48)
- Slc26a4 (solute carrier family 26, member 4)
- Phf13 (PHD finger protein 13)
- Helq (helicase, POLQ-like)
- Tert (telomerase reverse transcriptase)
- Ar (androgen receptor)
- Ddx4 (DEAD box helicase 4)
- E2f1 (E2F transcription factor 1)
- Siglech (sialic acid binding Ig-like lectin H)
- Smyd4 (SET and MYND domain containing 4)
- Ccne2 (cyclin E2)

Exact source: MP:0003205
